Organism: Homo sapiens
Source: ChEA3 tissue library, endocrine glands
Content: genes co-expressed with the factor in samples of this tissue

Co-expressed genes (300):
SNRPN, ZNF763, WWOX, PI4KB, ZNF418, C4orf33, KBTBD3, HDHD2, MTERF4, MAGI1, F11R, TSEN54, EPM2AIP1, TMEM185A, SLC9A8, CROT, PEF1, UBA1, RNF170, POLI, CDS1, DYNC2I1, LARP1, ZNF391, CDKL3,
TMEM80, MTARC2, APBB2, SPATA6, ARFGAP2, SKIDA1, JRKL, ZNF559, NEBL, ANKAR, N4BP1, SMARCA2, SH3BGRL2, LDB1, SUCLA2, USP4, BRD7, CXXC4, NPHP1, PBX1, TSHR, CTNND1, GOLGB1, KIAA0753, COL4A5,
ZSCAN10, CREB3L2, MAML1, VTI1B, HSD17B4, TMCC1, PTPN21, CAMK1D, SACM1L, TRIM2, ZPBP2, ARHGEF5, VPS4A, BCL2, HACL2, CMTM4, KCTD15, UTP14C, CA4, KLK9, IFTAP, ANXA9, HOMER1, ZDHHC6, GTF2I,
FGFR2, PCYOX1, TRMT9B, AL356289.1, PATZ1, ZNF33A, PTPN13, ZC2HC1A, RPS5P7, MINDY1, TPD52, BCAP29, PRDM7, GRK7, CDK2AP2, SH3YL1, MED29, RP11-403I13.10, ZNF311, RP11-213G2.3, SLC20A2, TG, FSCN2, HYDIN, BMP7,
CREBBP, ARRDC1, EBAG9, NT5C2, FCSK, PCCB, ZMIZ1, CCNI, CRELD1, OCLN, RECQL5, DCAF8, ZFP62, LAX1, FAM120B, MAGEB3, PRKCQ, SCUBE3, RNF38, BOD1, ID4, PLPP6, MTR, APLF, TRAPPC12,
PAX8, RWDD3, SEC11C, CNOT7P1, ENKD1, COQ8B, CUL1, EEF1G, ADD1, ATP8A1, XPC, TEKT2, THAP12P9, RP11-453N18.1, OSBPL7, HIGD1AP1, NTRK2, HIRA, ASAH1, WFS1, PLEKHH1, ARHGAP31, SNX2, TLCD4-RWDD3, WDR72,
PHC1, SHTN1, RIOX2, APMAP, AC078899.3, PIGG, DOCK1, LUC7L2, OR7E128P, BCL6B, EXOC3L2, NDFIP1, GTF2IRD2B, BTD, SPTLC3, IYD, LRRC37A16P, CAPN13, EPB41L4B, OMA1, PDE8B, ITPR1, MYO5C, RRBP1, CTAGE4,
CTD-2182N23.1, OR7E117P, GRHL2, AC005019.2, SCPEP1, STK33, RP11-529A4.4, BRD7P2, ST3GAL1, RP11-437B10.1, POLR3B, SLC16A5, FOCAD, SESN1, PIK3CB, TSR2, TATDN2, TSHZ1, CABIN1, SEC63, LRP2, ESAM, PAK6, AKAP1, FBXW4P1,
ARID1B, N4BP2L1, FOXE1, SPATA6L, FGF22, MARF1, PJA2, ZDHHC8BP, ARMCX1, FHDC1, RAB4A, TADA2B, CCS, SEC31A, FAAH, ZNF334, GDI2, TXNDC15, TBCD, CEP290, SETD5, IMMP2L, NEK11, DDX17, MKS1,
MATN2, CELSR2, TCTA, EEF1GP8, SNX1, TUBG2, RORC, DDX42, SUPT5H, TUB, GPATCH1, KDM3B, TTC3, RNF180, SYN3, TMEM88, ERAL1, ADD3, BMP8B, FOXO1, GOLGA8N, PIBF1, RP11-454P7.3, ANKMY1, HGSNAT,
ZNF34, MYO5B, RP11-366M4.11, LRIG3, IFT43, AKT2, GLG1, DOCK3, MPPED2, CDC50B, UNK, GPRASP1, SCAF11, HOXB8, CHD6, HNRNPA1P17, ZNF25, PDIK1L, CDON, NELL1, NR3C2, AC009237.17, AC009238.7, ENPP7P11, DUSP22,
BOC, SORBS2, ENKUR, RP11-98J23.1, PDIA5, SNED1, PBXIP1, RPL7L1P10, RP4-635E18.9, HTATSF1, GALNT12, SLC26A4, RPS17P13, RALGAPA2, DRC3, TMCO4, LMX1B, STX18, NUP54, TEX2, TM9SF2, C2CD5, DPY19L2, MAGI3, OXCT2

Transcription factor: XPA (XPA, DNA damage recognition and repair factor)
